Organism: Xenopus tropicalis
Source: Alliance of Genome Resources disease annotations
Evidence codes: IEA electronic annotation

Associated genes (1):
- acer3 (alkaline ceramidase 3): implicated via orthology, IEA based on ACER3 (Hsa)

Disease: early childhood-onset progressive leukodystrophy
A leukodystrophy characterized by infantile onset of stagnation and regression of motor and language development progressing to complete lack of communication and purposeful movement that has material basis in homozygous mutation in the ACER3 gene on chromosome 11q13.
Identifier: DOID:0070744
Synonyms: ACER3-related condition; alkaline ceramidase 3 deficiency; early childhood-onset progressive leukodystrophy; PLDECO
Parent terms: is a autosomal recessive disease; is a leukodystrophy
